# carmofur

Organism: Homo sapiens
Source: DrugCentral

Targets (4):
- CYP2D6 (cytochrome P450 family 2 subfamily D member 6 (gene/pseudogene)): pIC50 5.301; enzyme
- ASAH1 (N-acylsphingosine amidohydrolase 1): pIC50 7.68; enzyme
- MAPK3 (mitogen-activated protein kinase 3): pIC50 5.213; kinase
- SQOR (sulfide quinone oxidoreductase): pIC50 4.7; unclassified
